Organism: Candidozyma auris
Source: Gene Ontology annotations
Aspect: biological process
Evidence codes: IEA electronic annotation

Genes annotated directly (1):
- MEC1 (protein kinase MEC1): acts upstream of or within, IEA

GO term: meiotic G2/MI DNA replication checkpoint signaling
A signal transduction process that controls the G2/M1 transition of the meiotic cell cycle and prevents the initiation of nuclear division until DNA replication is complete.
Identifier: GO:0033315
Synonyms: meiotic cell cycle DNA replication checkpoint; meiotic G2/MI DNA replication checkpoint; signal transduction involved in meiotic DNA replication checkpoint
Parent terms: is a DNA replication checkpoint signaling; is a meiotic DNA integrity checkpoint signaling; is a negative regulation of G2/MI transition of meiotic cell cycle
